# Nfyc (nuclear transcription factor-Y gamma)

Organism: Mus musculus
Source: RegNetwork

Targets (219):
1700026D11Rik, 1700105P06Rik, 2610027K06Rik, 2610318N02Rik, 2810408I11Rik, 2900092D14Rik, 4930483J18Rik, 5430416N02Rik, 5430421N21Rik, Actb, Actl6b, Agfg2, Aldh6a1, Ankrd37, Apoe, Arhgap22, Arx, Atg2a, Atm, Atp5mc2, AU022751, Aurka, B930059L03Rik, Barhl1, Bnc2,
Cacnb4, Cacng7, Cand1, Casp2, Cat, Ccdc102a, Ccnf, Cd74, Cdh3, Cenpf, Cers6, Cfap184, Chac1, Chp1, Ciita, Cks1b, Copz1, Cxcl9, Cyp51, Ddit3, Dnai3, Dpysl2, E130114P18Rik, Ehf, Elavl2,
Emc6, Enpp3, Erg28, Farp2, Fasn, Fdft1, Fdps, Fyb1, Gart, Gbf1, Gbx1, Gcdh, Gpr179, Grhl3, Gsk3b, H2-Aa, H2-Ab1, H2-DMa, H2-DMb1, H2-DMb2, H2-Ea, H2-Eb1, H2-Oa, H2-Ob, H2ac12,
H2ac4, H2bc14, H2bc26, H3c10, H3c2, Hmcn1, Hmga2, Hmgb3, Hmgcr, Hnrnpul2, Hoxaas3, Hscb, Hspa1l, Hspa5, Igsf9b, Ing2, Isl2, Kat2a, Kbtbd8, Kcna1, Klhl4, Kplce, Krt85, Lclat1, Ldb1,
Lin52, Lrrc4c, M6pr, Map3k14, Med1, Mir130b, Mir1892, Mir1894, Mir1971, Mir301, Mir301b, Mir3093, Mir467g, Mir6402, Mir6417, Mir688, Mir9-1, Mir9-2, Mis12, Mkln1, Mllt10, mmu-miR-122-3p, mmu-miR-122-5p, mmu-miR-128-1-5p, mmu-miR-128-3p,
mmu-miR-130b-3p, mmu-miR-130b-5p, mmu-miR-1894-3p, mmu-miR-1894-5p, mmu-miR-301a-3p, mmu-miR-301a-5p, mmu-miR-301b-3p, mmu-miR-301b-5p, mmu-miR-3093-3p, mmu-miR-3093-5p, mmu-miR-9-3p, mmu-miR-9-5p, Morn4, Mphosph9, Mre11a, Mrpl48, Ncoa3, Ncoa6, Nfatc4, Nfya, Nif3l1, Ninj2, Nptx2, Nup37, Nus1,
Os9, Osbpl9, Pdgfrb, Peak1, Per1, Phf6, Plcxd2, Pmis2, Pmvk, Pou3f3, Pou5f1, Ppm1b, Ppp1r10, Ppp2r5c, Prcp, Prr19, Ptch1, Ptpn4, Rbm4, Rhbg, Rian, Rsrc2, Rxra, Sc5d, Scfd2,
Setd5, Sh3glb2, Sirt2, Six4, Ska2, Slc1a5, Slc25a2, Slc26a9, Slc68a2, Smad2, Smarcd3, Snord83b, Sp1, Spag9, Sqle, Srebf1, Srebf2, Stard7, Stmn4, Suds3, Synpr, Tacc2, Taf4b, Tbl1xr1, Tbr1,
Tex35, Tgs1, Tiam1, Tm7sf2, Tmem145, Tmem184c, Tmem94, Tnrc6b, Trpc2, Trpm3, Ttk, Ttn, Twist2, Tysnd1, Ube2t, Ubxn11, Usp21, Wasf2, Zmat4
